GO term: ketone biosynthetic process
Species: Saccharomyces cerevisiae S288C
Database: Gene Ontology annotations
Description: The chemical reactions and pathways resulting in the formation of ketones, a class of organic compounds that contain the carbonyl group, CO, and in which the carbonyl group is bonded only to carbon atoms. The general formula for a ketone is RCOR, where R and R are alkyl or aryl groups.
Identifier: GO:0042181
Synonyms: ketone anabolism; ketone biosynthesis; ketone formation; ketone synthesis
Parent terms: is a ketone metabolic process; is a small molecule biosynthetic process
Child terms with annotated genes: acetoin biosynthetic process (4); quinone biosynthetic process (16)
Aspect: biological process
Evidence codes: IEA electronic annotation

Genes annotated directly (1):
- COQ5 (2-hexaprenyl-6-methoxy-1,4-benzoquinone methyltransferase): involved in, IEA

Further genes annotated to more specific terms (19):
ARH1, BDH1, BTS1, CAT5, COQ1, COQ10, COQ11, COQ2, COQ3, COQ4, COQ6, COQ8, COQ9, ERG20, HFD1, PDC1, PDC5, PDC6, YAH1
